# response to electrical stimulus involved in regulation of muscle adaptation

Organism: Bos taurus
Source: Gene Ontology annotations
Aspect: biological process
Evidence codes: ISS sequence or structural similarity

Any process that results in a change in state or activity of a cell or an organism (in terms of movement, secretion, enzyme production, gene expression, etc.) as a result of an electrical stimulus. This process occurs as part of the regulation of muscle adaptation.

Genes annotated directly (1):
- MYOG (myogenin): involved in, ISS

Identifier: GO:0014878
Parent terms: is a response to electrical stimulus; part of regulation of muscle adaptation
